# familial hyperinsulinemic hypoglycemia 4

Organism: Mus musculus
Source: Alliance of Genome Resources disease annotations
Evidence codes: IEA electronic annotation

A hyperinsulinemic hypoglycemia characterized by autosomal recessive inheritance of hyperinsulinemic hypoglycemia with seizures that has material basis in mutation in the HADH gene on chromosome 4q25.

Associated genes (1):
- Hadh (hydroxyacyl-Coenzyme A dehydrogenase): implicated via orthology, IEA based on HADH (Hsa)

Identifier: DOID:0070215
Synonyms: HHF4; hyperinsulinemic hypoglycemia due to short chain 3-hydroxylacyl-CoA dehydrogenase deficiency; hyperinsulinism due to glutamodehydrogenase deficiency; hyperinsulinism due to SCHAD deficiency; hyperinsulinism due to short chain 3-hydroxylacyl-CoA dehydrogenase deficiency
Parent terms: is a autosomal recessive disease; is a hyperinsulinemic hypoglycemia
